# cytokine receptor binding

Organism: Mus musculus
Source: Gene Ontology annotations
Aspect: molecular function
Evidence codes: IBA biological aspect of ancestor; IDA direct assay; IEA electronic annotation; IPI physical interaction; ISO sequence orthology

Binding to a cytokine receptor.

Genes annotated directly (8):
- Ifnb1 (interferon beta 1, fibroblast): enables, IEA; ISO
- Il31 (interleukin 31): enables, IPI with Il31ra (has input Il31ra) PMID:21182835; IBA
- Il21 (interleukin 21): enables, IDA PMID:11081504; IEA
- Il12b (interleukin 12b): contributes to, IPI with Il12rb1 PMID:11114383
- Ddt (D-dopachrome tautomerase): enables, ISO
- Mif (macrophage migration inhibitory factor (glycosylation-inhibiting factor)): enables, IEA; ISO
- Il17f (interleukin 17F): enables, IPI with Il17rc (has input Il17rc) PMID:17911633
- Ptpn6 (protein tyrosine phosphatase, non-receptor type 6): enables, ISO

Genes annotated directly: enables, IEA (26):
Gm13271, Gm13275, Gm13276, Gm13283, Ifna1, Ifna11, Ifna12, Ifna13, Ifna14, Ifna15, Ifna16, Ifna2, Ifna4, Ifna5, Ifna6, Ifna7, Ifna9, Ifnab, Ifne, Ifnk, Il13, Il15, Il4, Il7, Il9,
Jak2

Genes annotated directly: enables, IBA (4):
- Socs2 (suppressor of cytokine signaling 2)
- Cish (cytokine inducible SH2-containing protein)
- Socs1 (suppressor of cytokine signaling 1)
- Socs3 (suppressor of cytokine signaling 3)

Further genes annotated to more specific terms (277):
Fermt2 Fadd Traf6 Adam8 Tmbim1 Zfp369 Csf3 Sdcbp Prl8a9 Fem1b Cxcl2 Stat3 Prl4a1 Tyk2 Defb10 Cd300lf Il12rb1 Cxcl12 Plcg1 Siva1 Defb4 Il25 Edaradd Ccl24 Ebi3
Lefty1 Tnfsf4 Prl5a1 Crlf1 Lif Il33 Tgfb1 Prl3d2 Cd70 Tff2 Csf2 Tgfbr3l Creb3 Ccl22 Spred2 Traf4 Ccl21c Ifnl2 Rasl11b Ccl25 Ctf1 Ccl3 Ccl11 Ctf2 Cd44
Ccl1 S100a14 Cd2ap Il10 Defb1 Ripk1 Ccr2 Dab2ip Prl2a1 Defb11 Tnfsf11 Ccl2 Grem1 Il20 Traf3 Il27 Ccl7 Nucb2 Lifr Msmp Ccl8 Il34 Gata3 Prl3b1 Ccl28
Prl3c1 Babam2 Cxcl14 Il1f10 Prl3d1 Gpr15lg Vegfa Stat1 C3 Irak4 Ngfr Il1rn Tgfbr1 Map3k7 Il1rap Vegfb Ecm1 Pibf1 Cadm4 Eng Cxcl17 Nars1 Spred1 Traf5 Defb40
Tgfb2 Defb5 Stap1 Nup85 Fasl Lefty2 Prl7c1 Traf1 Clcf1 Lta Cnih4 Prl2b1 Ccl21b Syk Vegfd Tgfbrap1 Usp15 Ccl26 Fkbp1a Angpt4 Angpt1 Dnaja3 Il36a Pik3r1 Ceacam1
Ccl20 Smurf2 Cdh5 Il23a Nradd Il6 Prl2c5 Il6st Prl7a1 Il36rn Adam17 Rnf41 Ccl12 Cxcl16 Il6ra Trip6 Hsd17b7 Pdcl3 Ccdc88a Tradd Pf4 Prl2c2 Frs2 Prl3d3 Casp8
Cxcl3 Sh2b3 Efna5 Ltb Amh Defb39 AI182371 Tnfsf14 Prl8a6 Tnfsf12 Il11 Tslp Eda Vegfc Ccrl2 Ccl19 Bex3 Myd88 Gh Ccl17 Lrg1 Smad2 Nes Cxcl5 Pycard
Il12a Cxcl1 Ccl27a Prl7a2 Jak3 Ccl21a Tlr5 Cflar Casp3 Defb6 Prl8a8 Itgb3 Ccl5 Angpt2 Jak1 Il18 Csf1 Prl7b1 Tnfsf15 Grb2 Defb9 Il23r Nol3 Ccl9 Cx3cr1
Hc Epo Cxcl9 Defb15 Ticam2 Defb34 Smad7 Defb8 Ntrk1 Il2 Cklf Pgf Osm Tgfbr2 Il3 Cxcl15 Tnf Prl6a1 Tollip Osmr Bdnf Prl2c1 Grin2b Kitl Tnfsf8
Defb37 Cxcl10 Prl2c3 Defb14 Irak1 Ccl4 Tnfsf10 Zfp110 Il1b Itch Xcl1 Nsmaf Ifnl3 Tnfsf18 Cd40lg Cxcl13 Smurf1 Snx6 Defb3 Ifng Lyn Ntf3 Gdnf Tgfbr3 Defb33
Defb38 Traf2 Ccl6 Tnfsf9 Defb7 Cntf Il1a Cx3cl1 Tlr9 Prl7d1 Erap1 Ngf Tnfsf13b Tnfsf13 Ppbp Tgfb3 Snx25 Il5 Prl Smad6 Trim37 Ntf5 Shc1 Prdm4 Timm50
Defb2 Smad3

Identifier: GO:0005126
Synonyms: hematopoietin/interferon-class (D200-domain) cytokine receptor binding
Parent terms: is a signaling receptor binding
Child terms with annotated genes: interleukin-33 receptor binding (1); ciliary neurotrophic factor receptor binding (7); erythropoietin receptor binding (3); granulocyte macrophage colony-stimulating factor receptor binding (1); granulocyte colony-stimulating factor receptor binding (2); growth hormone receptor binding (6); type I interferon receptor binding (21); type II interferon receptor binding (2); interleukin-2 receptor binding (5); interleukin-3 receptor binding (2); interleukin-4 receptor binding (3); interleukin-5 receptor binding (2); interleukin-6 receptor binding (7); interleukin-7 receptor binding (2); interleukin-9 receptor binding (1); interleukin-10 receptor binding (1); interleukin-11 receptor binding (1); interleukin-12 receptor binding (5); interleukin-13 receptor binding (1); leukemia inhibitory factor receptor binding (3); oncostatin-M receptor binding (2); prolactin receptor binding (25); interleukin-1 receptor binding (16); interleukin-1 receptor antagonist activity (1); macrophage colony-stimulating factor receptor binding (3); transforming growth factor beta receptor binding (28); neurotrophin receptor binding (16); vascular endothelial growth factor receptor binding (16); stem cell factor receptor binding (4); interleukin-15 receptor binding (1); interleukin-17E receptor binding (1); interleukin-28 receptor binding (2); tumor necrosis factor receptor superfamily binding (46); chemokine receptor binding (78); interleukin-18 receptor binding (1); interleukin-20 receptor binding (1); interleukin-22 receptor binding (1); interleukin-23 receptor binding (2); interleukin-27 receptor binding (2)
